microRNA set: regulation of receptor clustering (GO:1903909)
Species: Homo sapiens
Database: miEAA, GO Annotations indirect mature

microRNAs (30):
hsa-miR-1304-5p hsa-miR-6734-5p hsa-miR-767-3p hsa-miR-6875-5p hsa-miR-6130 hsa-miR-9500 hsa-miR-558 hsa-miR-8485 hsa-miR-6805-3p hsa-miR-6728-3p hsa-miR-6133 hsa-miR-3194-3p hsa-miR-6834-5p hsa-miR-1226-5p hsa-miR-6129 hsa-miR-103b hsa-miR-4533 hsa-miR-124-3p hsa-miR-548an hsa-miR-4510 hsa-miR-3126-5p hsa-miR-6127 hsa-miR-603 hsa-miR-8080 hsa-miR-335-5p
hsa-miR-584-3p hsa-miR-5691 hsa-miR-4747-5p hsa-miR-5196-5p hsa-miR-6828-3p
